PMC6996832-pone.0228590.s007.xlsx-siHOXC4 Down-regulated genes-Unnamed 1
Homo sapiens, Enrichr library Rummagene signatures

Study: PMC6996832
Set type: gene sets mined from supplementary tables of open-access papers
Resource: https://rummagene.com/

Labelled down (600):
ACBD5, ACSL4, ACVR2B, ADGRA3, AEBP2, AGK, AHCYL1, AIMP1, ALDH18A1, ALG8, ALPK3, AMD1, ANKRD13B, ANLN, AP1AR, AP3M2, API5, ARHGAP11A, ARL6IP1, ARPP19, ASIC1, ATAD2, ATCAY, ATP6V1G1, ATPAF1,
AURKA, AURKB, AVL9, B3GLCT, B4GALT6, BARD1, BCL2, BCL2L2, BEND4, BLZF1, BRCA1, BRI3BP, BRIX1, BUB1, BUB1B, BUB3, C2CD2, CA12, CALU, CAMKV, CANX, CBFB, CBX3, CBX4, CBX5,
CCDC163, CCDC22, CCDC47, CCN2, CCNA2, CCNB1, CCNB2, CCND1, CCP110, CCT2, CCT6A, CD46, CD9, CDC25C, CDC26, CDC45, CDC6, CDC7, CDCA2, CDCA3, CDCA5, CDCA7, CDCA8, CDK1, CDK2,
CDK2AP2, CDT1, CDYL2, CENPF, CENPH, CENPI, CENPL, CENPN, CENPU, CEP55, CFAP20, CFAP69, CHAF1A, CHCHD3, CHCHD4, CHMP3, CHMP7, CHRM4, CIP2A, CIT, CKAP2, CKAP2L, CKAP5, CKS1B, CKS2,
CLIP2, CLN6, CLSPN, CMAS, CMTR1, CNOT7, CNOT9, CNTN4, CNTROB, COPS8, COQ10B, COQ2, CPSF3, CRLS1, CROT, CS, CSPG5, CSTF1, CTCF, CTPS1, CUL3, CUX1, CXCL16, CYP2U1, CYRIB,
DCK, DDX23, DENND4B, DENR, DEPDC1, DERL2, DESI2, DHFR, DHFR2, DHX15, DHX33, DHX38, DIAPH3, DIRAS1, DLGAP5, DLX1, DMC1, DMTN, DNA2, DNAJA2, DNAJC9, DR1, DTL, DUT, DYNLL1,
E2F8, EBP, ECT2, EDEM1, EDIL3, EEIG1, EFCAB11, EFNA3, EIF1, EIF2S2, EIF3I, EIF4G2, EIF5, ELAVL1, ELOC, ELOVL5, ELOVL6, EMP2, ENOPH1, ERH, ESCO2, ESRRA, ETFBKMT, EXO1, EXOC6,
EXOSC9, EZH2, FADS1, FAIM2, FAM117A, FAM76B, FANCD2, FANCI, FBXO21, FBXO5, FGFR3, FIGNL1, FLNC, FOXM1, G2E3, GAN, GAREM2, GART, GGCT, GINS1, GINS4, GLDC, GLO1, GNPNAT1, GPATCH8,
GPR158, GPR180, GPSM2, GRSF1, GTF2H3, GTF3A, GTSE1, H1-0, H2AZ1, H2AZ2, HABP4, HACD3, HADH, HDGFL3, HIP1, HIRA, HJURP, HMGB1, HMGB2, HMGB3, HMGN2, HMMR, HNRNPA0, HNRNPC, HNRNPCL1,
HNRNPCL2, HNRNPCL4, HNRNPD, HNRNPL, HOXC4, HP1BP3, HSD17B6, HSP90AA1, HSP90AA4P, HSP90B1, HSP90B2P, HSPA2, HSPA9, HSPH1, ICMT, IDH1, IGF1, IL6ST, ILF3, INHBB, INSIG1, IREB2, ITGA2, JPT2, JSRP1,
KCMF1, KIF11, KIF13B, KIF14, KIF18B, KIF20A, KIF23, KIF2C, KIF4A, KIF4B, KLF10, KLHL2, KMT5A, KNTC1, KPNB1, LIG1, LIN54, LIN9, LMNB1, LPGAT1, LRR1, LRRC8A, LSM11, LSM3, LUC7L2,
LZTS3, MAD2L1, MAL2, MANF, MAP3K5, MAP3K7, MAPK14, MASTL, MAT2B, MCL1, MCM10, MCM3, MCM4, MCM5, MCM6, MCUR1, MDC1, MED12L, MEIOC, MEPCE, MEX3C, MFHAS1, MICA, MICB, MKI67,
MKNK2, MLLT11, MMACHC, MMGT1, MMS22L, MPHOSPH9, MRPL37, MRTFB, MRTO4, MSH2, MT-ND6, MTBP, MTFMT, MTFR2, MTHFD2, MYADM, MYBL1, MYBL2, MYO19, NAA20, NAA30, NAE1, NARS1, NBN, NCAPD2,
NCAPD3, NCAPG, NCAPG2, NCS1, NDC1, NDC80, NDFIP1, NDUFAF4, NDUFS1, NEK2, NEK4, NELFE, NEMP1, NES, NETO2, NEURL1B, NF2, NHLRC2, NID1, NIPSNAP2, NKAPD1, NOB1, NPNT, NRARP, NRGN,
NSD2, NSMF, NUCKS1, NUDT21, NUF2, NUP155, NUP62, NUSAP1, OAS3, OCRL, ODC1, OIP5, ORC1, ORC6, ORMDL1, P2RX4, PA2G4, PAICS, PAPSS1, PARP2, PARPBP, PAXIP1, PBK, PCNA, PCNT,
PDIA6, PEA15, PFDN4, PGBD5, PHF10, PHLDA2, PIGX, PIP4P1, PLA2G12A, PLAGL2, PLAUR, PLK1, PLK4, PLRG1, PMAIP1, PMEPA1, PNPO, POGLUT3, POLA1, POLR3K, PPFIA1, PPIF, PRKAA1, PRKD3, PROSER1,
PRPF31, PRPF4, PRR11, PRR14L, PRXL2A, PSAT1, PSIP1, PSMC3IP, PSME3, PTBP2, PTMA, PTP4A2, PTPRJ, PTTG1, PTTG2, PTTG3P, QSER1, RAB12, RAB31, RAC1, RACGAP1, RAD21, RAD51AP1, RAI14, RANBP1,
RAP1A, RASSF3, RBBP7, RBBP8, RBBP9, RBFOX2, RBM14, RBM14-RBM4, RBM17, RBMX, RBPMS2, REEP3, RFC1, RFC3, RFC5, RIBC2, RMI1, RNF103-CHMP3, RNF157, RPS15A, RRM1, RTN3, SAP30, SAPCD2, SART1,
SASS6, SCRIB, SDHB, SEC22B, SEC62, SELENOT, SENP2, SESTD1, SET, SETSIP, SFT2D3, SFXN1, SGCB, SGO1, SGO2, SH3BGRL2, SKA1, SKA3, SKP2, SLAIN2, SLBP, SLC17A7, SLC1A1, SLC1A4, SLC25A15,
SLC25A17, SLC25A40, SLC25A44, SLC30A6, SLC35A5, SLC36A1, SLC39A14, SLC43A3, SLC47A1, SLC47A2, SLC4A8, SLC5A6, SMARCA1, SMARCD3, SMC1A, SMC2, SMC4, SMIM10L1, SMIM13, SMU1, SNRPE, SNTB2, SNX6, SOAT1, SORBS1,
SP4, SPAG5, SPDL1, SPRTN, SPTSSA, SRP72, SRSF3, SSU72, ST3GAL6, STOM, STOML2, STRAP, SUMF1, SUN1, SUZ12, SVIP, SYNM, TAF15, TAF9B, TBC1D31, TBC1D5, TFDP1, TFDP3, TFRC, TGOLN2,
THUMPD1, TICRR, TIFA, TIMM21, TIPE1, TIPIN, TLNRD1, TMEM209, TMEM245, TMEM45A, TMEM68, TMPO, TNPO2, TNPO3, TOM1L1, TOP1, TOP2A, TOPBP1, TOR1A, TPP1, TPRG1L, TPX2, TRAF4, TRIM14, TRIM59,
TRIOBP, TRIP13, TSEN54, TTF2, TTK, TUB, TUBB6, TUBGCP2, TUBGCP3, TYMS, UBA2, UBA6, UBE2Q2, UBQLN1, UBQLN4, UHRF1, UNKL, UQCRC2, USO1, USP10, VASH2, VBP1, VDAC1, VDAC2, VGF,
VGLL4, VPS37C, WDR37, WDR76, WDR82, WWTR1, XPO7, XPOT, XRCC2, YAP1, YBEY, YIPF6, YWHAB, YWHAE, ZBTB2, ZC3HAV1L, ZCCHC9, ZDHHC13, ZMYND11, ZNF22, ZNF281, ZNF367, ZWILCH, ZWINT, ZYG11B
